GO term: target-directed miRNA degradation
Species: Canis lupus familiaris
Database: Gene Ontology annotations
Description: The process in which a miRNA is targeted for degradation by a non-coding RNA or mRNA. The binding of an RNA to a target miRNA within a RISC complex results in either ubiquitin-mediated degradation of AGO protein or the displacement of the 3' end of the miRNA, exposing it to nucleases.
Identifier: GO:0140958
Synonyms: target-directed microRNA degradation; TDMD
Parent terms: is a miRNA catabolic process; is a post-transcriptional gene silencing; is a negative regulation of miRNA-mediated gene silencing
Aspect: biological process
Evidence codes: IBA biological aspect of ancestor; IEA electronic annotation

Genes annotated directly (2):
- ELOB (elongin B): involved in, IBA
- TENT2 (terminal nucleotidyltransferase 2): involved in, IEA
